Gene set: CNNM4
Species: Homo sapiens
Database: Harmonizome dataset Pathway Commons Protein-Protein Interactions
Description: cyclin and CBS domain divalent metal cation transport mediator 4. This gene encodes a member of the ancient conserved domain containing protein family. Members of this protein family contain a cyclin box motif and have structural similarity to the cyclins. The encoded protein may play a role in metal ion transport. Mutations in this gene are associated with Jalili syndrome which consists of cone-rod dystrophy and amelogenesis imperfecta. [provided by RefSeq, Feb 2010] (NCBI Entrez Gene Database, 26504)
Link: http://www.ncbi.nlm.nih.gov/gene/26504
Set type: interacting protein
Association: protein-protein associations from low-throughput or high-throughput protein-protein interaction data
Measurement: association by data aggregation

Genes (3):
- UBC (ubiquitin C)
- CUL3 (cullin 3)
- PTP4A2 (protein tyrosine phosphatase 4A2)
